Organism: Homo sapiens
Source: ChEA3, GTEx co-expression library
Content: the 300 genes whose expression follows the factor's most closely across GTEx samples

Co-expressed genes (300):
TPP2, TPR, NUP98, KIF27, KIAA0586, TRIP12, ANKRD61, USP37, ANKAR, STT3B, DIS3, GMPS, G2E3, ESCO1, POLK, KATNA1, ZNF829, DCAF10, ZC3H14, CCNT1, IPO5, JRKL, ST7L, AHCTF1, ARID2,
TBP, RNF138, INTS6, SUV39H2, RSPRY1, IFT74, LTN1, PSMG1, DESI2, GIGYF2, NUP155, SCAF11, RBM27, SLC38A9, MEX3C, PROSER3, ZNF570, DBF4, ZNF677, SWT1, TASOR2, MED13, PDXDC1, USP1, RNF139,
HCFC2, SENP1, ALMS1, DDX20, COIL, DCAF1, CAPRIN1, LEKR1, TFAM, CEP350, IFT56, IQCH, LRR1, TEX56P, HDLBP, ZNF766, POLR3C, PMS1, IFT57, GPR135, ZNF433, ZFP91, YBX1, FANCM, THUMPD3,
ANKEF1, TSSK4, VCF1, ZNF165, RNFT1, DNAJC2, PCM1, IPO4, ARID4B, PP2D1, CDKN3, PIBF1, USP42, ARFGEF1, SPMIP4, TOPORS, ADAT1, S1PR2, ANKLE2, ZWILCH, CEP162, CEP152, CCDC7, USF2, WDR53,
CSNK1G1, FAM114A2, DNAH14, GPATCH2, KIF2C, SPATA18, ASXL2, ZBTB20, SEC24D, EDRF1, TLK2, SLC71A1, CNTRL, LCA5L, DHX57, C11orf65, ZSCAN29, ZNF264, MFSD6L, ZNF473, CCDC126, PIP5K1A, AKR1E2, TBCCD1, AGBL3,
PDZD8, DCAF5, USP8, ZNF85, SPESP1, ADAM32, RNF32, CCDC110, PRPF40A, CDC14A, LRRIQ3, NUP88, CNOT10, ADAM21, PMFBP1, ARHGAP28, PACRGL, ZFAND4, PIPSL, ACTL6A, TBL2, LYAR, DNAJC10, MAP3K14-AS1, ARIH1,
CATSPERT, IQUB, ZNF567, SPATA9, DYNLT2, CNOT1, NSUN4, CCDC89, SEPTIN4, EP400P1, C3orf38, TBK1, CENPU, SPA17, NUP160, RAD17, PPM1G, LINC01539, PIH1D2, ODF2, BRAP, CUL3, ACTRT3, DYRK3, ST7-OT4,
COPB1, C18orf54, ZNF19, NEK2, JHY, BAG5, CFAP300, TTLL5, DYRK4, PPP1R36, ADAM29, RGPD8, SLC7A11-AS1, DYNLRB1, POLR2D, PBK, DEUP1, CAGE1, UBAP2L, CCIN, NT5C1B, ODAD2, STAM2, SAMD15, SRP54,
KIF2B, RNF38, CRPPA-AS1, CYLC2, TEX55, CEP135, ZMYM5, ADAD1, R3HCC1L, KCNU1, TMEM202-AS1, MSL3B, ASB17, SPDYA, PABPC1, DNAJC5B, SPATA31G1, TNPO1, TMPO-AS1, FAM217A, GARIN2, PLSCR2, FBXO39, KLHL10, EFCAB6,
CFAP97, TMCO5A, EQTN, TTC12, AKAP3, PABPC3, CPSF3, DAB1-AS1, TSBP1, ZC3H11D, SGO2, ITPRIPL1, C4orf17, STARD13-AS, LINC00635, MED26, OSER1, CEP85L, PLCZ1, DDI1, SFMBT1, WAPL, ACSBG2, TSGA10, IGSF11-AS1,
SOX30, SUN3, SAXO1, SSMEM1, ZNF280C, SEC23IP, GLB1L, C9orf153, PGK2, ALKBH3-AS1, LINC01304, CABYR, RBM7, ISG20L2, TTC29, TBX18-AS1, LARGE-AS1, SLC6A16, BTG4, SMAD1-AS2, SPATA31F1, RNF148, TCP11, GK2, PRSS54,
CARS1-AS1, LINC00347, RGSL1, RGS22, KDM1A, PAPOLB, SPATA6, PHOSPHO2, C1orf185, FAM76B, SPAM1, ZSWIM2, HSF2BP, UBQLN3, XRRA1, PDCL2, FAM186B, PPP1R2B, LINC01500, BOD1L2, ZNF20, SPATA3-AS1, CRISP2, CASC16, CEP76

Transcription factor: TMF1 (TATA element modulatory factor 1)
